# thiamine transmembrane transport

Organism: Escherichia coli K-12
Source: Gene Ontology annotations
Aspect: biological process
Evidence codes: IEA electronic annotation; ISO sequence orthology; NAS non-traceable author statement

The process in which thiamine is transported across a membrane. Thiamine is vitamin B1, a water soluble vitamin present in fresh vegetables and meats, especially liver.

Genes annotated directly (3):
- thiQ (thiamine ABC transporter ATP binding subunit): acts upstream of or within, ISO PMID:9535878 | involved in, NAS PMID:9535878; IEA
- thiP (thiamine ABC transporter membrane subunit): acts upstream of or within, ISO PMID:9535878 | involved in, NAS PMID:9535878
- thiB (thiamine ABC transporter periplasmic binding protein): involved in, NAS PMID:9535878

Complexes and other annotated entities (1):
- Thiamine ABC transporter complex: involved in, NAS PMID:9535878

Identifier: GO:0071934
Synonyms: thiamin transmembrane transport; thiamine membrane transport; vitamin B1 transmembrane transport
Parent terms: is a thiamine transport; is a vitamin transmembrane transport; is a azole transmembrane transport; is a pyrimidine-containing compound transmembrane transport
